Set: chorea
Species: Homo sapiens
Database: Harmonizome dataset HPO Gene-Disease Associations
Description: A movement disease characterized by brief, semi-directed, irregular movements that not repetitive or rhythmic, but appear to flow from one muscle to the next. (Human Disease Ontology, DOID_12859)
Link: http://compbio.charite.de/hpoweb/showterm?id=HP:0002072
Set type: phenotype
Association: gene-phenotype associations by mapping disease genes to disease phenotypes
Measurement: association by data aggregation

Genes (74):
- ACAT2 (acetyl-CoA acetyltransferase 2)
- ADA2 (adenosine deaminase 2)
- ADCY5 (adenylate cyclase 5)
- AP1S2 (adaptor related protein complex 1 subunit sigma 2)
- APTX (aprataxin)
- ARSA (arylsulfatase A)
- ARX (aristaless related homeobox)
- ATM (ATM serine/threonine kinase)
- ATN1 (atrophin 1)
- ATP1A2 (ATPase Na+/K+ transporting subunit alpha 2)
- ATP1A3 (ATPase Na+/K+ transporting subunit alpha 3)
- ATP7A (ATPase copper transporting alpha)
- ATXN1 (ataxin 1)
- ATXN7 (ataxin 7)
- CHMP1A (charged multivesicular body protein 1A)
- CP (ceruloplasmin)
- CTDP1 (CTD phosphatase 1)
- DCAF17 (DDB1 and CUL4 associated factor 17)
- DDC (dopa decarboxylase)
- DLAT (dihydrolipoamide S-acetyltransferase)
- ERCC2 (ERCC excision repair 2, TFIIH core complex helicase subunit)
- ERCC6 (ERCC excision repair 6, chromatin remodeling factor)
- FBXL4 (F-box and leucine rich repeat protein 4)
- FOXG1 (forkhead box G1)
- FTL (ferritin light chain)
- GCDH (glutaryl-CoA dehydrogenase)
- GCH1 (GTP cyclohydrolase 1)
- GJC2 (gap junction protein gamma 2)
- GNAO1 (G protein subunit alpha o1)
- HCFC1 (host cell factor C1)
- HPRT1 (hypoxanthine phosphoribosyltransferase 1)
- HSD17B10 (hydroxysteroid 17-beta dehydrogenase 10)
- HSPD1 (heat shock protein family D (Hsp60) member 1)
- HTT (huntingtin)
- JPH3 (junctophilin 3)
- KCNQ2 (potassium voltage-gated channel subfamily Q member 2)
- KCNQ3 (potassium voltage-gated channel subfamily Q member 3)
- MECP2 (methyl-CpG binding protein 2)
- MMUT (methylmalonyl-CoA mutase)
- MRE11 (MRE11 double strand break repair nuclease)
- NKX2-1 (NK2 homeobox 1)
- NUP62 (nucleoporin 62)
- OPA3 (outer mitochondrial membrane lipid metabolism regulator OPA3)
- PANK2 (pantothenate kinase 2)
- PDGFB (platelet derived growth factor subunit B)
- PDHA1 (pyruvate dehydrogenase E1 subunit alpha 1)
- PIGN (phosphatidylinositol glycan anchor biosynthesis class N)
- PLA2G6 (phospholipase A2 group VI)
- PLP1 (proteolipid protein 1)
- PNKD (PNKD metallo-beta-lactamase domain containing)
- PNPT1 (polyribonucleotide nucleotidyltransferase 1)
- PRNP (prion protein (Kanno blood group))
- PRRT2 (proline rich transmembrane protein 2)
- PTCH1 (patched 1)
- PTS (6-pyruvoyltetrahydropterin synthase)
- QDPR (quinoid dihydropteridine reductase)
- SCN2A (sodium voltage-gated channel alpha subunit 2)
- SETX (senataxin)
- SLC20A2 (solute carrier family 20 member 2)
- SLC2A1 (solute carrier family 2 member 1)
- SLC6A3 (solute carrier family 6 member 3)
- SPR (sepiapterin reductase)
- ST3GAL5 (ST3 beta-galactoside alpha-2,3-sialyltransferase 5)
- SUOX (sulfite oxidase)
- TAF1 (TATA-box binding protein associated factor 1)
- TBP (TATA-box binding protein)
- TRAPPC11 (trafficking protein particle complex subunit 11)
- TREM2 (triggering receptor expressed on myeloid cells 2)
- TSEN2 (tRNA splicing endonuclease subunit 2)
- TSEN34 (tRNA splicing endonuclease subunit 34)
- TUBB4A (tubulin beta 4A class IVa)
- TYROBP (transmembrane immune signaling adaptor TYROBP)
- VPS13A (vacuolar protein sorting 13 homolog A)
- XPA (XPA, DNA damage recognition and repair factor)
